Organism: Saccharomyces cerevisiae S288C
Source: Saccharomyces Genome Database phenotype annotations

Genes whose perturbation gives this phenotype (2):
- BIT61 (Bit61p): null, large-scale survey PMID:10407277
- LDB19 (Ldb19p): null, large-scale survey PMID:10407277

Phenotype: resistance to chemicals: decreased (N(6),N(6)-dimethyladenine)
Parent terms: is a resistance to chemicals: decreased
